Gene list: PIP2(18:1(9Z)/20:1(11Z))
Species: Homo sapiens
Database: Harmonizome dataset HMDB Metabolites of Enzymes
Link: http://www.hmdb.ca/metabolites/HMDB10093
Set type: metabolite
Association: protein-metabolite associations by manual literature curation
Measurement: association by literature curation

Genes (80):
ATP10A, PITPNM2, ATP8A1, ATP9A, PLCZ1, ATP11B, PITPNC1, PIGA, PIGZ, PLCG2, PIK3CA, PIGF, PITPNM1, CAVIN2, ATP10B, ACAP1, PLCB3, PITPNB, ATP8B2, PIGS, PIGT, PISD, PREX1, PIP4P2, PLEKHA8,
PLTP, PLCE1, PIGB, ATP8A2, PTDSS1, PLCH2, PIGM, PIK3CG, PIK3CB, ASAP1, PLCH1, PIK3CD, ATP11A, PLSCR1, ATP11C, PIGG, PLSCR2, PLCD1, INPP5D, PLCB4, PIGH, PIGL, PTDSS2, ATP8B3, PIGW,
PIK3C3, PTEN, PLSCR5, PIP4P1, ATP10D, PLCB1, PIGN, PIGY, PLCXD1, PLCD3, PLSCR4, PLCB2, PLCXD3, PIGV, PIGQ, PLSCR3, PIGO, PLCG1, TPTE2, PLCXD2, PLA1A, PIGC, ATP8B1, PLCD4, PITPNA,
PITPNM3, INPPL1, PIGU, ATP8B4, PIGX
